Lmx-1
Homo sapiens, Harmonizome dataset MotifMap Predicted Transcription Factor Targets

Set type: transcription factor
Association: target gene-transcription factor associations predicted using known transcription factor binding site motifs
Measurement: association by computational motif search

Genes (11):
- OTX2-AS1 (OTX2 antisense RNA 1)
- NAALADL2 (N-acetylated alpha-linked acidic dipeptidase like 2)
- SFXN5 (sideroflexin 5)
- MIR1915 (microRNA 1915)
- PLCB1 (phospholipase C beta 1)
- THTPA (thiamine triphosphatase)
- IRX6 (iroquois homeobox 6)
- ADORA2A-AS1 (ADORA2A antisense RNA 1)
- PCDH17 (protocadherin 17)
- TFAP2A (transcription factor AP-2 alpha)
- PRDM8 (PR/SET domain 8)
